Phenotype: rhombomere 1
Species: Danio rerio
Database: ZFIN single-gene phenotypes, by affected structure or process
Description: Anteriormost hindbrain segment or neuromere.
Identifier: ZFA:0001031
Synonyms: r1
Parent terms: is a rhombomere
Child terms with annotated genes: upper rhombic lip (1)
Aspect: zebrafish anatomy

Genes whose perturbation gives this phenotype (6):
- fgf8a (fibroblast growth factor 8a): (morphology) fgf8a<ti282a/ti282a> ZDB-PUB-081031-1
- atoh1c (atonal bHLH transcription factor 1c): (antero-dorsal region increased amount) atoh1c<fh367/fh367>; fh430Tg; s1999tTg ZDB-PUB-180321-2; (antero-dorsal region absent) atoh1c<fh367/fh367>; fh430Tg; s1999tTg ZDB-PUB-180321-2
- hoxb1a (homeobox B1a): (mislocalised) hoxb1a<um191/um191> ZDB-PUB-180628-1
- ppp1r12a (protein phosphatase 1, regulatory subunit 12A): (posterior margin increased distribution) WT + CRISPR1-ppp1r12a ZDB-PUB-190911-8; (posterior margin increased distribution) WT + MO2-ppp1r12a ZDB-PUB-190911-8
- aldh1a3 (aldehyde dehydrogenase 1 family, member A3): (decreased amount) AB + MO1-aldh1a3 ZDB-PUB-170512-2
- wwtr1 (WW domain containing transcription regulator 1): (posterior margin absent) WT + MO1-wwtr1 ZDB-PUB-190911-8

Further genes annotated to more specific terms (1):
- npas4l (neuronal PAS domain protein 4 like)
